# mitotic cell division (M6)

Organism: Homo sapiens
Source: Blood transcription modules (Li and others, 2014)

Genes (32):
NDC80, CENPN, MAD2L1, CENPK, BIRC5, SGO2, KNL1, KIF18A, CENPU, CENPS, CDC20, CENPF, BUB1B, AURKB, SPC25, CENPO, SKA1, SPC24, CENPM, CENPE, KIF2C, NUF2, PLK1, CENPA, CENPH,
ZWINT, ERCC6L, BUB1, SPDL1, CENPI, ZWILCH, CDCA8
